# spike precursor left

Organism: Caenorhabditis elegans
Source: WormBase anatomy annotations

Used during embryogenesis to make tail spike, then die

Genes expressed here (4):
- eff-1 (Protein kinase domain-containing protein): WBPaper00005122
- H10E21.1 (Transposase): WBPaper00005281
- pal-1 (Homeobox protein pal-1): WBPaper00004499
- tlp-1 (Zinc finger protein tlp-1): WBPaper00005188

Identifier: WBbt:0004513
Parent terms: is a syncytium precursor; part of tail spike
